# regulation of mitotic recombination

Organism: Gallus gallus
Source: Gene Ontology annotations
Aspect: biological process
Evidence codes: IEA electronic annotation

Any process that modulates the frequency, rate or extent of DNA recombination during mitosis.

Genes annotated directly (1):
- RAD50 (RAD50 double strand break repair protein): involved in, IEA

Further genes annotated to more specific terms (2):
A0A8V1A9M9, TERF2

Identifier: GO:0000019
Parent terms: is a regulation of DNA recombination
Regulates: regulates mitotic recombination
Child terms with annotated genes: regulation of telomere maintenance via recombination (1); negative regulation of mitotic recombination (2)
